# Spermatogonial Cell Testis Human

Organism: Homo sapiens
Source: Enrichr library CellMarker 2024
Set type: marker genes of a cell type
Resource: http://bio-bigdata.hrbmu.edu.cn/CellMarker/

Genes (31):
YBX2, PIWIL4, UTF1, UCHL1, SPACA3, NANOS2, ZBTB43, PIWIL1, ID4, CD9, L1TD1, BRDT, ITGA6, SYCP1, GFRA1, SYCP3, SPATA16, TSPAN33, DAZL, FMR1, FGFR3, DMRT1, H1-7, KIT, MORC1,
SYCP2, SPACA4, NR6A1, ZBTB16, BEND4, PLPPR3
